decreased cellular GGPP level
Schizosaccharomyces pombe, PomBase single-locus phenotype annotations

A cell phenotype observed in the vegetative growth phase of the life cycle in which the amount of all-trans-geranylgeranyl diphosphate (GGPP) measured in a cell is lower than normal.

Identifier: FYPO:0002323
Synonyms: decreased cellular 2-trans,6-trans,10-trans-geranylgeranyl diphosphate level; decreased cellular all-trans-geranylgeranyl diphosphate level; decreased cellular all-trans-geranylgeranyl pyrophosphate level; decreased cellular GGPP level during vegetative growth; reduced cellular GGPP level
Parent terms: is a decreased phospholipid level; is a decreased level of substance in cell during vegetative growth
Child terms with annotated genes: GGPP absent from cell (1)

Genes whose perturbation gives this phenotype (1):
- hmg1 (3-hydroxy-3-methylglutaryl-CoA reductase Hmg1): hmg1-1 (partial_amino_acid_deletion, Not assayed or wild type, Substance quantification) PMID:23145048

Further genes annotated to more specific terms (1):
spo9
